H2AC13 (Homo sapiens): relations recorded in curated interaction databases

H2AC13 interacts with AATF (BioGRID) [PMID 33961781]; ABT1 (BioGRID) [PMID 33961781]; ADARB1 (BioGRID) [PMID 33961781]; AGPAT1 (BioGRID) [PMID 33961781]; AGRN (BioGRID) [PMID 29872149]; ANKHD1 (BioGRID) [PMID 33961781]; ANKRD55 (BioGRID) [PMID 33961781]; ANLN (BioGRID) [PMID 31586073]; ANP32E (BioGRID) [PMID 33961781]; APLF (IntAct/BioGRID) [PMID 26186194, 28514442, 33961781]; APOBEC3D (BioGRID) [PMID 33961781]; APOBEC3F (BioGRID) [PMID 33961781]; APPBP2 (IntAct/BioGRID) [PMID 25416956]; ARID5B (BioGRID) [PMID 33961781]; ARRB1 (IntAct/BioGRID) [PMID 17620599]; ASCC2 (BioGRID) [PMID 33961781]; AURKB (BioGRID) [PMID 31586073]; B3GNT2 (BioGRID) [PMID 33961781]; BAZ1B (BioGRID) [PMID 33961781]; BLM (BioGRID) [PMID 33961781]; BMI1 (IntAct/DIP) [PMID 21179169]; BMS1 (BioGRID) [PMID 33961781]; BRD7 (HPRD) [PMID 12489984]; BRPF1 (IntAct) [PMID 25281266]; BUD13 (BioGRID) [PMID 33961781].
H2AC13 interacts with C16orf87 (BioGRID) [PMID 33961781]; C1orf174 (BioGRID) [PMID 33961781]; CAND1 (BioGRID) [PMID 21145461]; CBX1 (BioGRID) [PMID 24981860]; CCAT1 (BioGRID) [PMID 34431227]; CCDC137 (BioGRID) [PMID 33961781]; CCDC86 (BioGRID) [PMID 33961781]; CCNF (BioGRID) [PMID 33729478]; CDKN2AIP (BioGRID) [PMID 33961781]; CDYL (BioGRID) [PMID 33961781]; CETN2 (BioGRID) [PMID 33961781]; CFDP1 (BioGRID) [PMID 33961781]; CHD1L (BioGRID) [PMID 33961781]; CHD4 (BioGRID) [PMID 32744500]; CHERP (BioGRID) [PMID 33961781]; CHMP4B (BioGRID) [PMID 31586073]; CIT (BioGRID) [PMID 31586073]; CLEC3A (BioGRID) [PMID 33961781]; CMSS1 (BioGRID) [PMID 33961781]; CNBP (BioGRID) [PMID 33961781]; COASY (IntAct/BioGRID) [PMID 26186194, 28514442]; COPS5 (BioGRID) [PMID 21145461]; COQ6 (BioGRID) [PMID 33961781]; CRAMP1 (BioGRID) [PMID 33961781]; CRP (HPRD) [PMID 1989977].
H2AC13 interacts with CRY1 (IntAct) [PMID 23133559]; CTCF (BioGRID) [PMID 33961781]; CUL1 (BioGRID) [PMID 21145461]; CUL4A (BioGRID) [PMID 21145461]; CUL4B (BioGRID) [PMID 21145461]; CUL5 (BioGRID) [PMID 21145461]; DAP3 (BioGRID) [PMID 33961781]; DAW1 (BioGRID) [PMID 24981860]; DDX10 (BioGRID) [PMID 33961781]; DDX21 (BioGRID) [PMID 33961781]; DDX24 (BioGRID) [PMID 33961781]; DDX27 (BioGRID) [PMID 33961781]; DDX31 (BioGRID) [PMID 33961781]; DDX3X (IntAct) [PMID 22810585]; DDX50 (BioGRID) [PMID 33961781]; DDX54 (BioGRID) [PMID 33961781]; DDX55 (BioGRID) [PMID 33961781]; DDX56 (BioGRID) [PMID 33961781]; DGKZ (BioGRID) [PMID 33961781]; DHX30 (BioGRID) [PMID 33961781]; DHX36 (BioGRID) [PMID 33961781]; DHX57 (BioGRID) [PMID 33961781]; DIS3L2 (BioGRID) [PMID 33961781]; DKC1 (BioGRID) [PMID 33961781]; DNAJC2 (IntAct/DIP) [PMID 21179169].
H2AC13 interacts with E2F1 (BIND) [PMID 12808131]; E4F1 (IntAct/BioGRID) [PMID 28514442]; ECT2 (BioGRID) [PMID 31586073]; EED (IntAct/DIP) [PMID 21179169]; EHMT1 (BioGRID) [PMID 33961781]; EHMT2 (BioGRID) [PMID 33961781]; EIF2AK2 (BioGRID) [PMID 33961781]; ELAVL2 (BioGRID) [PMID 33961781]; ELK4 (IntAct/BioGRID) [PMID 31980649]; EPB41L4B (BioGRID) [PMID 33961781]; EPB41L5 (BioGRID) [PMID 33961781]; ESR2 (BioGRID) [PMID 29509190]; EZH2 (IntAct/DIP) [PMID 21179169]; FAM111A (BioGRID) [PMID 33961781]; FAM120A (BioGRID) [PMID 33961781]; FARS2 (BioGRID) [PMID 33961781]; FGFBP1 (BioGRID) [PMID 33961781]; FTSJ3 (BioGRID) [PMID 33961781]; FYTTD1 (BioGRID) [PMID 33961781]; GADD45A (HPRD) [PMID 10022855]; GADD45GIP1 (BioGRID) [PMID 33961781]; GAR1 (BioGRID) [PMID 33961781]; GNL2 (BioGRID) [PMID 33961781]; GON4L (BioGRID) [PMID 33961781]; GOT1 (BioGRID) [PMID 33961781].
H2AC13 interacts with GPATCH4 (BioGRID) [PMID 33961781]; GPRC5B (BioGRID) [PMID 33961781]; GRWD1 (BioGRID) [PMID 29991511]; GTPBP4 (BioGRID) [PMID 33961781]; H1-1 (BioGRID) [PMID 33961781]; H1-6 (BioGRID) [PMID 33961781]; H1-7 (BioGRID) [PMID 33961781]; H1-8 (BioGRID) [PMID 33961781]; H2AB2 (BioGRID) [PMID 33961781]; H2AB3 (BioGRID) [PMID 33961781]; H2AC21 (BioGRID) [PMID 33961781]; H2AC4 (BioGRID) [PMID 33961781]; H2AC8 (BioGRID) [PMID 33961781]; H2AX (BioGRID) [PMID 33961781]; H2AZ1 (BioGRID) [PMID 33961781]; H2BC1 (IntAct/BioGRID) [PMID 26186194, 28514442, 33961781]; H2BC10 (IntAct/BioGRID) [PMID 24463511, 27462807, 33961781]; H2BC11 (BioGRID) [PMID 33961781]; H2BC12 (BioGRID) [PMID 33961781]; H2BC17 (BioGRID) [PMID 33961781]; H2BC26 (BioGRID) [PMID 33961781]; H2BC4 (IntAct/BioGRID) [PMID 24463511, 27462807, 33961781]; H2BC5 (BioGRID) [PMID 33961781]; H2BC6 (IntAct/BioGRID) [PMID 24463511, 27462807, 33961781]; H2BC7 (IntAct/BioGRID) [PMID 24463511, 27462807, 33961781].
H2AC13 interacts with H2BC8 (IntAct/BioGRID) [PMID 24463511, 27462807, 33961781]; H2BW1 (BioGRID) [PMID 33961781]; H3-3A (BioGRID) [PMID 33961781]; H3-3B (BioGRID) [PMID 33961781]; H3-7 (BioGRID) [PMID 33961781]; H3C1 (IntAct/BioGRID) [PMID 23319141, 24463511, 24981860, 28514442, 33961781]; H3C10 (IntAct/BioGRID) [PMID 23319141, 24463511, 24981860, 28514442, 33961781]; H3C11 (IntAct/BioGRID) [PMID 23319141, 24463511, 24981860, 28514442, 33961781]; H3C12 (IntAct/BioGRID) [PMID 23319141, 24463511, 24981860, 28514442, 33961781]; H3C2 (IntAct/BioGRID) [PMID 23319141, 24463511, 24981860, 28514442, 33961781]; H3C3 (IntAct/BioGRID) [PMID 23319141, 24463511, 24981860, 28514442, 33961781]; H3C4 (IntAct/BioGRID) [PMID 23319141, 24463511, 24981860, 28514442, 33961781]; H3C6 (IntAct/BioGRID) [PMID 23319141, 24463511, 24981860, 28514442, 33961781]; H3C7 (IntAct/BioGRID) [PMID 23319141, 24463511, 24981860, 28514442, 33961781]; H3C8 (IntAct/BioGRID) [PMID 23319141, 24463511, 24981860, 28514442, 33961781]; H4C1 (IntAct/BioGRID) [PMID 24463511, 33961781]; H4C11 (IntAct/BioGRID) [PMID 24463511, 33961781]; H4C12 (IntAct/BioGRID) [PMID 24463511, 33961781]; H4C13 (IntAct/BioGRID) [PMID 24463511, 33961781]; H4C14 (IntAct/BioGRID) [PMID 24463511, 33961781]; H4C15 (IntAct/BioGRID) [PMID 24463511, 33961781]; H4C16 (IntAct/BioGRID) [PMID 24463511, 33961781]; H4C2 (IntAct/BioGRID) [PMID 24463511, 33961781]; H4C3 (IntAct/BioGRID) [PMID 24463511, 33961781]; H4C4 (IntAct/BioGRID) [PMID 24463511, 33961781].
H2AC13 interacts with H4C5 (IntAct/BioGRID) [PMID 24463511, 33961781]; H4C6 (IntAct/BioGRID) [PMID 24463511, 33961781]; H4C8 (IntAct/BioGRID) [PMID 24463511, 33961781]; H4C9 (IntAct/BioGRID) [PMID 24463511, 33961781]; HDAC1 (IntAct/DIP/BioGRID) [PMID 21179169, 24463511, 33961781]; HDAC6 (BioGRID) [PMID 35676659]; HELZ2 (BioGRID) [PMID 33961781]; HEXIM1 (BioGRID) [PMID 29845934]; HLTF (BioGRID) [PMID 33961781]; HMG20A (BioGRID) [PMID 33961781]; HMGA1 (BioGRID) [PMID 33961781]; HMGN2 (IntAct/BioGRID) [PMID 24981860, 28514442]; HMGN4 (BioGRID) [PMID 33961781]; HNRNPC (BioGRID) [PMID 24981860]; HNRNPD (BioGRID) [PMID 26318153]; HSD3B2 (IntAct/BioGRID) [PMID 28514442, 33961781]; HSPA1A (BioGRID) [PMID 32687490]; HSPA1B (BioGRID) [PMID 32687490]; HSPA5 (IntAct) [PMID 24463511]; HSPA7 (BioGRID) [PMID 32687490]; HSPA8 (IntAct) [PMID 24463511]; IL33 (IntAct) [PMID 18688256]; IL7R (BioGRID) [PMID 33961781]; ILF3 (BioGRID) [PMID 22751105]; IMP4 (BioGRID) [PMID 33961781].
H2AC13 interacts with IPO9 (BioGRID) [PMID 33961781]; ISCA2 (BioGRID) [PMID 33961781]; ITGA4 (BioGRID) [PMID 22623428]; KDELR2 (BioGRID) [PMID 33961781]; KIF14 (BioGRID) [PMID 31586073]; KIF20A (BioGRID) [PMID 31586073]; KIF23 (BioGRID) [PMID 31586073]; KMT5A (IntAct/BioGRID) [PMID 24981860]; KNOP1 (BioGRID) [PMID 33961781]; KPNA4 (IntAct) [PMID 22810585]; KRI1 (BioGRID) [PMID 33961781]; KRR1 (BioGRID) [PMID 33961781]; L2HGDH (BioGRID) [PMID 33961781]; LARP1 (BioGRID) [PMID 33961781]; LARP7 (BioGRID) [PMID 29845934, 33961781]; LENG1 (BioGRID) [PMID 33961781]; LIG3 (BioGRID) [PMID 33961781]; LIN28A (IntAct/BioGRID) [PMID 24981860, 34816099]; LTV1 (BioGRID) [PMID 33961781]; LZTS3 (BioGRID) [PMID 33961781]; MACROH2A1 (BioGRID) [PMID 33961781]; MAGEB10 (IntAct/BioGRID) [PMID 28514442, 33961781]; MAGEB2 (BioGRID) [PMID 33961781]; MAK16 (BioGRID) [PMID 33961781]; MAX (BIND) [PMID 12808131].
H2AC13 interacts with MCM2 (BioGRID) [PMID 25963833, 33961781]; MCM5 (BioGRID) [PMID 25963833]; MEPCE (BioGRID) [PMID 29845934]; MGMT (BioGRID) [PMID 16226712]; MIER1 (BioGRID) [PMID 33961781]; MIER3 (BioGRID) [PMID 33961781]; MKRN4P (BioGRID) [PMID 33961781]; MME (IntAct/BioGRID) [PMID 17342744]; MMS22L (BioGRID) [PMID 33961781]; MOV10 (BioGRID) [PMID 33961781]; MRPL13 (BioGRID) [PMID 33961781]; MRPL15 (BioGRID) [PMID 33961781]; MRPL17 (BioGRID) [PMID 33961781]; MRPL27 (BioGRID) [PMID 33961781]; MRPL28 (BioGRID) [PMID 33961781]; MRPL3 (BioGRID) [PMID 33961781]; MRPL40 (BioGRID) [PMID 33961781]; MRPL47 (BioGRID) [PMID 33961781]; MRPL48 (BioGRID) [PMID 33961781]; MRPL9 (BioGRID) [PMID 33961781]; MRPS10 (BioGRID) [PMID 33961781]; MRPS11 (BioGRID) [PMID 33961781]; MRPS15 (BioGRID) [PMID 33961781]; MRPS18B (BioGRID) [PMID 33961781]; MRPS18C (BioGRID) [PMID 33961781].
H2AC13 interacts with MRPS24 (BioGRID) [PMID 33961781]; MRPS25 (BioGRID) [PMID 33961781]; MRPS26 (BioGRID) [PMID 33961781]; MRPS27 (BioGRID) [PMID 33961781]; MRPS31 (BioGRID) [PMID 33961781]; MRPS33 (BioGRID) [PMID 33961781]; MRPS35 (BioGRID) [PMID 33961781]; MRPS5 (BioGRID) [PMID 33961781]; MRPS7 (BioGRID) [PMID 33961781]; MRPS9 (BioGRID) [PMID 33961781]; MTRR (BioGRID) [PMID 22863883]; MYBBP1A (BioGRID) [PMID 33961781]; MYC (BIND/BioGRID) [PMID 12808131, 36424410]; NAP1L1 (IntAct/BioGRID) [PMID 24463511, 26186194, 33961781]; NAP1L4 (IntAct/BioGRID) [PMID 24463511, 33961781]; NAT10 (BioGRID) [PMID 33961781]; NCL (BioGRID) [PMID 33961781]; NEDD8 (BioGRID) [PMID 21145461]; NEIL1 (BioGRID) [PMID 33961781]; NEK4 (IntAct/BioGRID) [PMID 25798074]; NGDN (BioGRID) [PMID 33961781]; NIFK (BioGRID) [PMID 33961781]; NIP7 (BioGRID) [PMID 33961781]; NKRF (BioGRID) [PMID 33961781]; NOC2L (BioGRID) [PMID 33961781].
H2AC13 interacts with NOC3L (BioGRID) [PMID 33961781]; NOC4L (BioGRID) [PMID 33961781]; NOL10 (BioGRID) [PMID 33961781]; NOP14 (BioGRID) [PMID 33961781]; NOP16 (BioGRID) [PMID 33961781]; NOTCH2NLA (IntAct/BioGRID) [PMID 25416956]; NPM3 (BioGRID) [PMID 33961781]; NSA2 (BioGRID) [PMID 33961781]; NSD2 (BioGRID) [PMID 31248990]; OASL (BioGRID) [PMID 33961781]; PABPC1 (BioGRID) [PMID 24981860]; PAGE4 (BioGRID) [PMID 32698014]; PAK1IP1 (BioGRID) [PMID 33961781]; PARN (BioGRID) [PMID 33961781]; PARP1 (IntAct/BioGRID) [PMID 24463511, 33961781]; PARP2 (BioGRID) [PMID 33961781]; PCGF1 (BioGRID) [PMID 26687479]; PELP1 (BioGRID) [PMID 33961781]; PHF14 (BioGRID) [PMID 33961781]; PHF6 (BioGRID) [PMID 33961781]; PINK1 (BioGRID) [PMID 31300519]; PIP5K1A (BioGRID) [PMID 33961781]; POLB (IntAct/BioGRID) [PMID 26186194, 28514442, 33961781]; POLR1G (BioGRID) [PMID 34079125]; POP1 (BioGRID) [PMID 33961781].
H2AC13 interacts with POU4F3 (BioGRID) [PMID 33961781]; PPAN (BioGRID) [PMID 33961781]; PPM1B (BioGRID) [PMID 33961781]; PPM1G (BioGRID) [PMID 33961781]; PPP1R15A (IntAct) [PMID 29109149]; PPP2R2B (BioGRID) [PMID 33961781]; PRC1 (BioGRID) [PMID 31586073]; PRDM15 (BioGRID) [PMID 33961781]; PRKCB (IntAct/BioGRID) [PMID 31980649]; PRKDC (IntAct) [PMID 24463511]; PRKN (BioGRID) [PMID 35256949]; PRKRA (BioGRID) [PMID 33961781]; PRP4K (BioGRID) [PMID 33961781]; PTCD1 (BioGRID) [PMID 33961781]; PTCD3 (BioGRID) [PMID 33961781]; PURA (BioGRID) [PMID 33961781]; RAB11B (IntAct/BioGRID) [PMID 26186194, 28514442]; RALY (BioGRID) [PMID 24981860]; RBM19 (BioGRID) [PMID 33961781]; RBM28 (BioGRID) [PMID 33961781]; RBM34 (IntAct/BioGRID) [PMID 28514442, 33961781]; RCHY1 (BioGRID) [PMID 34091597]; RIGI (BioGRID) [PMID 32513696]; RNF151 (BioGRID) [PMID 33961781]; RNF168 (BioGRID) [PMID 27462807].
H2AC13 interacts with RNF2 (IntAct/DIP) [PMID 21179169]; RPF1 (BioGRID) [PMID 33961781]; RPL13 (BioGRID) [PMID 33961781]; RPL13A (BioGRID) [PMID 33961781]; RPL17 (BioGRID) [PMID 33961781]; RPL23A (BioGRID) [PMID 33961781]; RPL26L1 (BioGRID) [PMID 24981860, 33961781]; RPL3 (BioGRID) [PMID 33961781]; RPL30 (BioGRID) [PMID 33961781]; RPL31 (BioGRID) [PMID 33961781]; RPL35 (BioGRID) [PMID 24981860, 33961781]; RPL35A (BioGRID) [PMID 24981860]; RPL36 (BioGRID) [PMID 24981860]; RPL36AL (BioGRID) [PMID 33961781]; RPL37A (BioGRID) [PMID 33961781]; RPL7A (BioGRID) [PMID 24981860, 33961781]; RPLP0 (BioGRID) [PMID 33961781]; RPLP2 (BioGRID) [PMID 24981860, 33961781]; RPS10 (BioGRID) [PMID 33961781]; RPS14 (BioGRID) [PMID 33961781]; RPS15 (BioGRID) [PMID 33961781]; RPS16 (BioGRID) [PMID 33961781]; RPS17 (BioGRID) [PMID 33961781]; RPS19 (BioGRID) [PMID 33961781]; RPS2 (BioGRID) [PMID 26186194, 33961781].
H2AC13 interacts with RPS20 (BioGRID) [PMID 33961781]; RPS28 (BioGRID) [PMID 33961781]; RPS3 (BioGRID) [PMID 33961781]; RPS3A (BioGRID) [PMID 33961781]; RPS4Y2 (BioGRID) [PMID 33961781]; RPS5 (BioGRID) [PMID 33961781]; RPSA (BioGRID) [PMID 33961781]; RRP12 (BioGRID) [PMID 33961781]; RSBN1 (BioGRID) [PMID 33961781]; RSL24D1 (BioGRID) [PMID 33961781]; RUVBL1 (IntAct) [PMID 24463511]; RUVBL2 (IntAct) [PMID 24463511]; RYBP (IntAct) [PMID 17070805]; S100A7 (BioGRID) [PMID 24981860]; S100A8 (BioGRID) [PMID 24981860]; S100A9 (BioGRID) [PMID 24981860]; SAP30 (HPRD) [PMID 9651585]; SART3 (IntAct/BioGRID) [PMID 28514442, 33961781]; SCAF1 (BioGRID) [PMID 33961781]; SDAD1 (BioGRID) [PMID 33961781]; SDC2 (IntAct/BioGRID) [PMID 28514442, 33961781]; SELENOH (BioGRID) [PMID 33961781]; SENP3 (BioGRID) [PMID 33961781]; SETD1A (BioGRID) [PMID 33961781]; SIK1 (BioGRID) [PMID 33961781].
H2AC13 interacts with SIRT6 (BioGRID) [PMID 26186194, 33961781]; SMARCA1 (BioGRID) [PMID 33961781]; SNRNP70 (IntAct/BioGRID) [PMID 28514442, 33961781]; SPATS2L (BioGRID) [PMID 33961781]; SPDL1 (BioGRID) [PMID 30258100]; SPIN2B (BioGRID) [PMID 26186194]; SRBD1 (BioGRID) [PMID 33961781]; SREK1 (BioGRID) [PMID 33961781]; SRFBP1 (BioGRID) [PMID 33961781]; SRP68 (BioGRID) [PMID 33961781]; SRP72 (BioGRID) [PMID 33961781]; SRSF1 (BioGRID) [PMID 33961781]; SRSF12 (BioGRID) [PMID 33961781]; SRSF4 (BioGRID) [PMID 33961781]; SRSF5 (BioGRID) [PMID 33961781]; SRSF6 (BioGRID) [PMID 33961781]; SS18L2 (BioGRID) [PMID 33961781]; SSBP2 (BioGRID) [PMID 33961781]; SSH1 (BioGRID) [PMID 33961781]; SSRP1 (IntAct/BioGRID) [PMID 24463511, 33961781]; STAU1 (BioGRID) [PMID 33961781]; STAU2 (BioGRID) [PMID 33961781]; SUPT16H (IntAct/BioGRID/HPRD) [PMID 18206970, 24463511, 33961781]; SURF6 (BioGRID) [PMID 33961781]; SYT16 (BioGRID) [PMID 33961781].
H2AC13 interacts with TAC3 (BioGRID) [PMID 33961781]; TAF1 (BIND) [PMID 12808131]; TBK1 (BioGRID) [PMID 37506885]; TECTB (BioGRID) [PMID 33961781]; TERF2IP (IntAct/BioGRID) [PMID 21044950]; TERT (IntAct) [PMID 33883742]; TEX10 (BioGRID) [PMID 33961781]; TFG (IntAct/BioGRID) [PMID 26186194, 28514442]; THAP12 (BioGRID) [PMID 33961781]; THAP3 (BioGRID) [PMID 33961781]; THAP7 (BioGRID) [PMID 26186194]; TOE1 (BioGRID) [PMID 33961781]; TONSL (BioGRID) [PMID 33961781]; TOP1 (IntAct) [PMID 24463511]; TP53BP1 (IntAct) [PMID 27462807]; TPX2 (BioGRID) [PMID 33961781]; TRA2A (IntAct/BioGRID) [PMID 26186194, 28514442, 33961781]; TRIM25 (BioGRID) [PMID 29117863]; TRIM29 (BioGRID) [PMID 26381412]; TRIM41 (BioGRID) [PMID 33961781]; TRIM67 (BioGRID) [PMID 36215168]; TSSK4 (BioGRID) [PMID 33961781]; TUBA8 (BioGRID) [PMID 33961781]; U2AF2 (IntAct/BioGRID) [PMID 28514442, 33961781]; U2SURP (BioGRID) [PMID 33961781].
H2AC13 interacts with UBB (IntAct) [PMID 27462807]; UBE2O (BioGRID) [PMID 33961781]; UFL1 (BioGRID) [PMID 32807901]; UTP18 (BioGRID) [PMID 33961781]; VIRMA (BioGRID) [PMID 29507755]; WIZ (BioGRID) [PMID 33961781]; WRAP53 (IntAct) [PMID 33883742]; XPC (IntAct/BioGRID) [PMID 28514442, 33961781]; XRCC1 (BioGRID) [PMID 33961781]; XRCC5 (IntAct) [PMID 24463511]; XRCC6 (IntAct) [PMID 24463511]; XRN1 (BioGRID) [PMID 33961781]; YBX1 (BioGRID) [PMID 33961781]; YBX2 (BioGRID) [PMID 33961781]; YBX3 (BioGRID) [PMID 33961781]; YTHDC2 (BioGRID) [PMID 33961781]; YWHAQ (BioGRID) [PMID 20618440]; YWHAZ (IntAct) [PMID 15161933, 20618440]; ZBTB11 (BioGRID) [PMID 33961781]; ZC3H3 (BioGRID) [PMID 33961781]; ZC3H8 (BioGRID) [PMID 33961781]; ZC3HAV1 (BioGRID) [PMID 33961781]; ZCCHC3 (BioGRID) [PMID 33961781]; ZCRB1 (BioGRID) [PMID 33961781]; ZNF2 (BioGRID) [PMID 33961781].
H2AC13 interacts with ZNF335 (IntAct) [PMID 19131338]; ZNF346 (BioGRID) [PMID 33961781]; ZNF768 (BioGRID) [PMID 33961781]; ZSCAN20 (IntAct/BioGRID) [PMID 26186194, 28514442, 33961781]; ZSCAN25 (BioGRID) [PMID 33961781].